Gene list: abnormal rib development
Species: Mus musculus (genes given as human orthologs)
Database: Harmonizome dataset MPO Gene-Phenotype Associations
Description: anomalous formation of the bones forming the bony wall of the chest (Mammalian Phenotype Ontology, MP_0002823)
Link: http://www.informatics.jax.org/searches/Phat.cgi?id=MP:0002823
Set type: phenotype
Association: gene-phenotype associations from phenotyping studies of knockout mice
Measurement: association by various assays depending on phenotype

Genes (17):
BMP5, FOXC1, FST, HOXB8, HOXC4, KMT2A, LFNG, MEOX1, MYF5, MYF6, NABP2, PAX3, PITX2, PSEN1, PSIP1, RAI1, VANGL2
